Organism: Homo sapiens
Source: miEAA, NPInter mature

microRNAs (1):
- hsa-miR-939-3p

microRNA set: HEIH
